MRPS34 (Homo sapiens): relations recorded in curated interaction databases

MRPS34 interacts with AARS2 (BioGRID) [PMID 34079125]; AATF (BioGRID) [PMID 31363146]; ABT1 (BioGRID) [PMID 33961781]; ACAD9 (BioGRID) [PMID 32877691]; ALYREF (IntAct/BioGRID) [PMID 30833792]; APOBEC3D (BioGRID) [PMID 33961781]; ATAD3A (IntAct) [PMID 22453275]; ATAD3B (IntAct) [PMID 22453275]; ATP5MF (BioGRID) [PMID 22939629]; AUH (BioGRID) [PMID 32877691]; AURKAIP1 (IntAct/BioGRID) [PMID 29568061, 32737313, 33961781]; AURKB (IntAct/BioGRID) [PMID 32707033]; AXL (IntAct/BioGRID) [PMID 31980649]; BAP1 (BioGRID) [PMID 35446349]; BIRC3 (BioGRID) [PMID 30948266]; BMI1 (IntAct) [PMID 34316702]; BRD1 (BioGRID) [PMID 27142060]; BTRC (BioGRID) [PMID 25900982]; BYSL (BioGRID) [PMID 35271311]; C1QBP (BioGRID) [PMID 22904065, 32877691]; C8orf82 (BioGRID) [PMID 32877691]; CALM1 (BioGRID) [PMID 35271311]; CALM2 (BioGRID) [PMID 35271311]; CALM3 (BioGRID) [PMID 35271311]; CAND1 (IntAct/BioGRID) [PMID 21145461].
MRPS34 interacts with CCDC90B (BioGRID) [PMID 32877691]; CDC14B (BioGRID) [PMID 27432908]; CDK4 (IntAct/BioGRID) [PMID 24981860]; CELF1 (BioGRID) [PMID 29395067]; CEP250 (BioGRID) [PMID 23443559]; CFTR (IntAct) [PMID 36012204]; CGAS (BioGRID) [PMID 30471916]; CHCHD1 (IntAct/BioGRID) [PMID 32737313, 32877691]; CHMP4C (BioGRID) [PMID 31586073]; CIBAR1 (IntAct/BioGRID) [PMID 28514442]; CIT (BioGRID) [PMID 31586073]; CLEC16A (BioGRID) [PMID 36538041]; CLK3 (IntAct/BioGRID) [PMID 32707033]; CLPB (BioGRID) [PMID 32877691]; CLPP (BioGRID) [PMID 32628020]; COX15 (BioGRID) [PMID 32877691]; COX4I1 (BioGRID) [PMID 34079125]; COX8A (BioGRID) [PMID 34079125]; CRYZ (BioGRID) [PMID 32877691]; CS (BioGRID) [PMID 32877691, 34079125]; CSNK1D (IntAct/BioGRID) [PMID 32707033]; CTCF (BioGRID) [PMID 33961781, 35271311]; CUL3 (IntAct/BioGRID) [PMID 21145461, 35563538]; DAP3 (IntAct/BioGRID) [PMID 28514442, 32737313, 33961781]; DDRGK1 (BioGRID) [PMID 32807901].
MRPS34 interacts with DDX28 (BioGRID) [PMID 32877691]; DDX55 (IntAct/BioGRID) [PMID 28514442, 33961781]; DDX56 (IntAct/BioGRID) [PMID 17353931]; DHX30 (BioGRID) [PMID 32877691]; DKC1 (BioGRID) [PMID 33961781]; DLG1 (BIND/IntAct/HPRD) [PMID 12507520, 29144123, 30126976]; DNAJA3 (BioGRID) [PMID 33957083]; DNAJC15 (BioGRID) [PMID 33957083]; DNAJC19 (BioGRID) [PMID 33957083]; DNAJC28 (BioGRID) [PMID 33957083]; DNAJC30 (BioGRID) [PMID 33957083]; DOT1L (BioGRID) [PMID 35850772]; EFTUD2 (BioGRID) [PMID 28515276]; ELAVL1 (BioGRID) [PMID 29395067]; EPDR1 (IntAct/BioGRID) [PMID 28514442, 33961781]; EPHA1 (IntAct/BioGRID) [PMID 35384245]; ERAL1 (BioGRID) [PMID 33961781]; ERBB3 (IntAct/BioGRID) [PMID 24189400]; ESR1 (IntAct/BioGRID) [PMID 31527615]; ESR2 (BioGRID) [PMID 29509190]; EXD2 (BioGRID) [PMID 32877691]; FAM120A (BioGRID) [PMID 33961781]; FASTKD2 (BioGRID) [PMID 32877691]; FASTKD3 (BioGRID) [PMID 32877691]; FASTKD5 (BioGRID) [PMID 32877691].
MRPS34 interacts with FBL (IntAct/BioGRID) [PMID 29568061]; FBXW11 (BioGRID) [PMID 25900982]; FGFR3 (IntAct/BioGRID) [PMID 35384245]; FLT1 (IntAct/BioGRID) [PMID 35384245]; FN1 (IntAct/BioGRID) [PMID 19738201]; FOXA1 (BioGRID) [PMID 30572598]; FSCN1 (BioGRID) [PMID 31298480]; FZR1 (BioGRID) [PMID 33306668]; GADD45GIP1 (IntAct) [PMID 32737313]; GATD3 (BioGRID) [PMID 32877691]; GFM1 (IntAct/BioGRID) [PMID 32737313, 32877691]; GFM2 (BioGRID) [PMID 32877691]; GLI4 (BioGRID) [PMID 33961781]; GNL2 (IntAct/BioGRID) [PMID 28514442, 33961781]; GRB7 (IntAct/BioGRID) [PMID 31980649]; GRSF1 (BioGRID) [PMID 23473034, 29395067, 32877691]; H1-1 (IntAct/BioGRID) [PMID 28514442, 33961781]; H1-7 (BioGRID) [PMID 33961781]; H3C1 (IntAct/BioGRID) [PMID 29568061]; H3C10 (IntAct/BioGRID) [PMID 29568061]; H3C11 (IntAct/BioGRID) [PMID 29568061]; H3C12 (IntAct/BioGRID) [PMID 29568061]; H3C2 (IntAct/BioGRID) [PMID 29568061]; H3C3 (IntAct/BioGRID) [PMID 29568061]; H3C4 (IntAct/BioGRID) [PMID 29568061].
MRPS34 interacts with H3C6 (IntAct/BioGRID) [PMID 29568061]; H3C7 (IntAct/BioGRID) [PMID 29568061]; H3C8 (IntAct/BioGRID) [PMID 29568061]; HABP4 (BioGRID) [PMID 28695742]; HECTD3 (IntAct/BioGRID) [PMID 28514442, 33961781]; HEXIM1 (BioGRID) [PMID 29845934]; HINT2 (BioGRID) [PMID 32877691]; HMGB1 (IntAct/BioGRID) [PMID 29721183]; HNRNPL (BioGRID) [PMID 35271311]; HNRNPU (IntAct/BioGRID) [PMID 22939629, 26496610]; HSCB (BioGRID) [PMID 33957083]; HSF1 (BioGRID) [PMID 36339263]; HSPD1 (IntAct/BioGRID) [PMID 29568061]; IGF2BP1 (IntAct/BioGRID) [PMID 28514442, 29395067]; IGF2BP2 (BioGRID) [PMID 29395067, 33961781]; IGF2BP3 (IntAct/BioGRID) [PMID 28514442, 33961781]; ILF2 (BioGRID) [PMID 22939629]; IMMP2L (IntAct/BioGRID) [PMID 31617661]; INS (BioGRID) [PMID 32457219]; ITFG1 (BioGRID) [PMID 25437307]; JUN (IntAct) [PMID 25609649]; KBTBD7 (BioGRID) [PMID 33961781]; KIF14 (BioGRID) [PMID 31586073]; KIF20A (BioGRID) [PMID 31586073]; KLF12 (IntAct/BioGRID) [PMID 35140242].
MRPS34 interacts with KLF15 (IntAct/BioGRID) [PMID 35140242]; KLF16 (IntAct/BioGRID) [PMID 35140242]; KLF4 (IntAct/BioGRID) [PMID 35140242]; KLF8 (IntAct/BioGRID) [PMID 35140242]; LARP7 (BioGRID) [PMID 26725010, 29845934]; LHX2 (IntAct/BioGRID) [PMID 35140242]; LIN28A (IntAct/BioGRID) [PMID 33961781, 34816099]; LONP1 (BioGRID) [PMID 32877691]; LRPPRC (BioGRID) [PMID 32877691]; MAFB (BioGRID) [PMID 31822558]; MAK (IntAct/BioGRID) [PMID 32707033]; MAP4K3 (BioGRID) [PMID 32640226]; MAP4K4 (BioGRID) [PMID 32640226]; MAST1 (IntAct/BioGRID) [PMID 32707033]; MCAT (IntAct/BioGRID) [PMID 28514442, 33961781]; MCU (BioGRID) [PMID 32877691]; MCUB (BioGRID) [PMID 32877691]; MCUR1 (BioGRID) [PMID 32877691]; MDH2 (BioGRID) [PMID 32877691]; MEN1 (BioGRID) [PMID 35850772]; MEPCE (BioGRID) [PMID 29845934]; METTL15 (BioGRID) [PMID 32877691]; METTL17 (BioGRID) [PMID 32877691, 33961781]; MEX3B (BioGRID) [PMID 29395067]; MGST3 (IntAct) [PMID 29568061].
MRPS34 interacts with MOV10 (BioGRID) [PMID 22658674]; MRM1 (BioGRID) [PMID 29568061]; MRPL10 (IntAct) [PMID 32737313]; MRPL11 (IntAct/BioGRID) [PMID 32737313, 32877691]; MRPL12 (IntAct) [PMID 32737313]; MRPL13 (IntAct) [PMID 32737313]; MRPL14 (IntAct) [PMID 32737313]; MRPL15 (IntAct) [PMID 32737313]; MRPL16 (IntAct) [PMID 32737313]; MRPL17 (IntAct) [PMID 32737313]; MRPL19 (IntAct) [PMID 32737313]; MRPL2 (IntAct/BioGRID) [PMID 32737313, 33961781]; MRPL20 (IntAct) [PMID 32737313]; MRPL21 (IntAct) [PMID 32737313]; MRPL23 (IntAct) [PMID 32737313]; MRPL24 (IntAct) [PMID 32737313]; MRPL27 (IntAct) [PMID 32737313]; MRPL28 (IntAct) [PMID 32737313]; MRPL3 (IntAct) [PMID 32737313]; MRPL30 (IntAct) [PMID 32737313]; MRPL32 (IntAct) [PMID 32737313]; MRPL33 (IntAct) [PMID 32737313]; MRPL34 (IntAct) [PMID 32737313]; MRPL35 (IntAct) [PMID 32737313]; MRPL36 (IntAct) [PMID 32737313].
MRPS34 interacts with MRPL37 (IntAct) [PMID 32737313]; MRPL38 (IntAct) [PMID 32737313]; MRPL39 (IntAct) [PMID 32737313]; MRPL4 (IntAct) [PMID 32737313]; MRPL40 (IntAct) [PMID 32737313]; MRPL41 (IntAct/BioGRID) [PMID 24981860, 32737313]; MRPL42 (IntAct) [PMID 32737313]; MRPL43 (IntAct) [PMID 32737313]; MRPL44 (IntAct) [PMID 32737313]; MRPL45 (IntAct) [PMID 32737313]; MRPL46 (IntAct) [PMID 32737313]; MRPL47 (IntAct) [PMID 32737313]; MRPL48 (IntAct) [PMID 32737313]; MRPL49 (IntAct) [PMID 32737313]; MRPL50 (IntAct) [PMID 32737313]; MRPL51 (IntAct) [PMID 32737313]; MRPL53 (IntAct) [PMID 32737313]; MRPL54 (IntAct) [PMID 32737313]; MRPL55 (IntAct) [PMID 32737313]; MRPL57 (IntAct) [PMID 32737313]; MRPL58 (IntAct/BioGRID) [PMID 20186120, 32737313, 32877691]; MRPL9 (IntAct) [PMID 32737313]; MRPS10 (IntAct/BioGRID) [PMID 28514442, 32737313, 33961781]; MRPS11 (IntAct/BioGRID) [PMID 28514442, 32737313, 33961781]; MRPS12 (IntAct/BioGRID) [PMID 32737313, 32877691, 33961781].
MRPS34 interacts with MRPS14 (IntAct/BioGRID) [PMID 24981860, 28514442, 32737313, 33961781]; MRPS15 (IntAct/BioGRID) [PMID 28514442, 32737313, 33961781]; MRPS16 (IntAct/BioGRID) [PMID 28514442, 32737313, 33961781]; MRPS17 (IntAct/BioGRID) [PMID 24981860, 32737313, 33961781]; MRPS18A (IntAct) [PMID 32737313]; MRPS18B (IntAct/BioGRID) [PMID 28514442, 32737313, 33961781]; MRPS18C (IntAct/BioGRID) [PMID 28514442, 32737313, 33961781]; MRPS2 (IntAct/BioGRID) [PMID 28514442, 32737313, 33961781]; MRPS21 (IntAct/BioGRID) [PMID 28514442, 32737313, 33961781]; MRPS22 (IntAct/BioGRID) [PMID 24981860, 28514442, 32737313, 33961781]; MRPS23 (IntAct/BioGRID) [PMID 28514442, 31536960, 32737313, 33961781]; MRPS24 (IntAct/BioGRID) [PMID 28514442, 32737313, 33961781]; MRPS25 (IntAct/BioGRID) [PMID 24981860, 28514442, 32737313, 33961781]; MRPS26 (IntAct/BioGRID) [PMID 28514442, 32737313, 32877691, 33961781]; MRPS27 (IntAct/BioGRID) [PMID 28514442, 31536960, 32737313, 33961781]; MRPS28 (IntAct/BioGRID) [PMID 28514442, 32737313, 33961781]; MRPS30 (IntAct) [PMID 32737313]; MRPS31 (IntAct/BioGRID) [PMID 26186194, 28514442, 32737313, 33961781]; MRPS33 (IntAct/BioGRID) [PMID 28514442, 32737313, 33961781]; MRPS35 (IntAct/BioGRID) [PMID 28514442, 32737313, 33961781]; MRPS5 (IntAct/BioGRID) [PMID 28514442, 32737313, 33961781]; MRPS6 (IntAct/BioGRID) [PMID 28514442, 32737313, 33961781]; MRPS7 (IntAct/BioGRID) [PMID 28514442, 32737313, 33961781]; MRPS9 (IntAct/BioGRID) [PMID 28514442, 32737313, 33961781]; MRRF (BioGRID) [PMID 32877691].
MRPS34 interacts with MTA2 (IntAct/BioGRID) [PMID 31980649]; MTERF3 (BioGRID) [PMID 32877691]; MTFMT (BioGRID) [PMID 32877691]; MTG1 (BioGRID) [PMID 32877691]; MTG2 (BioGRID) [PMID 32877691]; MTIF2 (BioGRID) [PMID 32877691]; MTIF3 (BioGRID) [PMID 32877691]; MTMR7 (BioGRID) [PMID 27432908]; MTNAP1 (BioGRID) [PMID 32877691]; MTRES1 (BioGRID) [PMID 32877691]; MTRF1 (BioGRID) [PMID 32877691]; MTRF1L (BioGRID) [PMID 32877691]; MTRFR (BioGRID) [PMID 32877691]; MYC (IntAct/BioGRID) [PMID 17314511, 35013218]; MYCN (BioGRID) [PMID 35013218]; MYO3B (IntAct/BioGRID) [PMID 32707033]; NCL (BioGRID) [PMID 27049334]; NEIL1 (BioGRID) [PMID 33961781]; NFKBIL1 (IntAct/BioGRID) [PMID 17353931]; NGRN (BioGRID) [PMID 32877691]; NINL (IntAct/BioGRID) [PMID 26485645, 28514442, 33961781]; NOA1 (IntAct/BioGRID) [PMID 28514442, 33961781]; NOP53 (BioGRID) [PMID 33961781]; NPM1 (BioGRID) [PMID 35271311]; NTRK1 (BioGRID) [PMID 25921289].
MRPS34 interacts with OTC (BioGRID) [PMID 32877691]; PCBP1 (BioGRID) [PMID 27684187]; PDF (IntAct/BioGRID) [PMID 28514442, 33961781]; PDHA1 (BioGRID) [PMID 34079125]; PDK1 (IntAct/BioGRID) [PMID 29568061]; PHB1 (BioGRID) [PMID 27025967]; PLEKHA4 (BioGRID) [PMID 31091453]; PMPCA (BioGRID) [PMID 32877691]; PMPCB (BioGRID) [PMID 32877691]; POU5F1 (BioGRID) [PMID 26687479]; PPP2R2B (IntAct/BioGRID) [PMID 28330616]; PRC1 (BioGRID) [PMID 31586073]; PREPL (IntAct/BioGRID) [PMID 28514442, 33961781]; PRKCI (IntAct/BioGRID) [PMID 31980649]; PRKN (BioGRID) [PMID 35256949]; PRR3 (BioGRID) [PMID 33961781]; PRRC2A (BioGRID) [PMID 29395067]; PSKH1 (IntAct/BioGRID) [PMID 32707033]; PSME3 (IntAct/BioGRID) [PMID 28514442, 33961781, 35271311]; PSME3IP1 (IntAct/BioGRID) [PMID 28514442, 33961781]; PSMG3 (IntAct/BioGRID) [PMID 28514442, 33961781]; PSMG4 (IntAct/BioGRID) [PMID 28514442, 33961781]; PTCD3 (IntAct/BioGRID) [PMID 28514442, 32737313, 33961781]; PTPRR (IntAct/BioGRID) [PMID 31980649]; PYHIN1 (BioGRID) [PMID 28077445].
MRPS34 interacts with RARA (BioGRID) [PMID 35271311]; RBM39 (BioGRID) [PMID 35271311]; RBMS2 (BioGRID) [PMID 33961781]; RC3H1 (BioGRID) [PMID 30209976]; RECQL4 (BioGRID) [PMID 29229926]; RHOG (BioGRID) [PMID 31871319]; RMND1 (BioGRID) [PMID 32877691]; RPL10 (BioGRID) [PMID 33961781]; RPL13 (BioGRID) [PMID 33961781]; RPL26L1 (BioGRID) [PMID 33961781]; RPL35 (BioGRID) [PMID 33961781]; RPL36AL (BioGRID) [PMID 33961781]; RPL4 (BioGRID) [PMID 33961781]; RPL6 (BioGRID) [PMID 26186194]; RPS6 (IntAct/BioGRID) [PMID 29568061]; RPS8 (BioGRID) [PMID 26186194, 33961781]; RPS9 (BioGRID) [PMID 33961781]; RPUSD3 (BioGRID) [PMID 32877691]; RPUSD4 (BioGRID) [PMID 32877691]; RRS1 (BioGRID) [PMID 33961781]; RYBP (IntAct) [PMID 34316702]; SERBP1 (BioGRID) [PMID 28695742]; SKA3 (BioGRID) [PMID 33106477]; SLC25A5 (BioGRID) [PMID 22939629]; SLC25A51 (BioGRID) [PMID 32877691].
MRPS34 interacts with SLIRP (BioGRID) [PMID 32877691]; SMG7 (BioGRID) [PMID 29395067]; SNAI1 (BioGRID) [PMID 29331416]; SNRNP70 (BioGRID) [PMID 29802200]; SOX15 (IntAct/BioGRID) [PMID 35140242]; SOX2 (IntAct/BioGRID) [PMID 34732716, 35140242]; SOX5 (IntAct/BioGRID) [PMID 35140242]; SQSTM1 (BioGRID) [PMID 30581152, 33545068]; SRP14 (BioGRID) [PMID 33961781]; SRSF3 (BioGRID) [PMID 33961781]; SRSF6 (BioGRID) [PMID 33961781]; SRSF7 (BioGRID) [PMID 33961781]; SSBP1 (IntAct/BioGRID) [PMID 22453275, 32877691]; STRBP (IntAct/BioGRID) [PMID 28514442, 33961781]; SUPV3L1 (IntAct/BioGRID) [PMID 28514442, 33961781]; SURF1 (BioGRID) [PMID 32877691]; SYNCRIP (BioGRID) [PMID 29395067]; TACO1 (BioGRID) [PMID 32877691]; TARDBP (BioGRID) [PMID 20020773]; TBRG4 (BioGRID) [PMID 32877691]; TCF7L2 (IntAct/BioGRID) [PMID 30833792]; TEFM (BioGRID) [PMID 32877691]; TFAM (IntAct/BioGRID) [PMID 22453275, 32877691]; THAP12 (BioGRID) [PMID 33961781]; TIMM29 (BioGRID) [PMID 32877691].
MRPS34 interacts with TLX2 (IntAct/BioGRID) [PMID 35140242]; TMEM70 (BioGRID) [PMID 32877691]; TRIM28 (BioGRID) [PMID 29955894]; TRIM31 (BioGRID) [PMID 34650049]; TRIM67 (BioGRID) [PMID 36215168]; TRMT10B (IntAct/BioGRID) [PMID 26186194, 28514442, 33961781]; TRMT61B (IntAct/BioGRID) [PMID 29568061]; TRUB2 (BioGRID) [PMID 32877691]; TSFM (BioGRID) [PMID 32877691]; TSPYL1 (IntAct/BioGRID) [PMID 24981860]; TUBG1 (BioGRID) [PMID 23443559]; TUFM (BioGRID) [PMID 32877691]; UFL1 (BioGRID) [PMID 32807901]; USP15 (BioGRID) [PMID 33378683]; USP42 (IntAct/BioGRID) [PMID 19615732]; VWA8 (BioGRID) [PMID 32877691]; XRN2 (BioGRID) [PMID 29395067]; YBX1 (BioGRID) [PMID 33961781]; ZBTB2 (BioGRID) [PMID 33301849]; ZBTB48 (IntAct/BioGRID) [PMID 28514442, 33961781]; ZC3H3 (BioGRID) [PMID 33961781]; ZC3HAV1 (BioGRID) [PMID 29395067]; ZNF346 (BioGRID) [PMID 33961781]; ZNF574 (IntAct/BioGRID) [PMID 28514442, 33961781]; ZNF707 (BioGRID) [PMID 26186194].
MRPS34 interacts with ZNF746 (BioGRID) [PMID 25315684]; ZNF770 (IntAct/BioGRID) [PMID 28514442, 33961781]; ZRANB1 (BioGRID) [PMID 35944360]; ZZEF1 (IntAct/BioGRID) [PMID 28514442, 33961781].
MRPS34 is in a complex with AURKAIP1 (IntAct) [PMID 14681455, 25838379, 26789594, 27023846]; CHCHD1 (IntAct) [PMID 14681455, 25838379, 26789594, 27023846]; DAP3 (IntAct/CORUM) [PMID 14681386, 14681455, 25838379, 26789594, 27023846]; KGD4 (CORUM) [PMID 14681386]; LACTB (CORUM) [PMID 14681386]; MRPL1 (CORUM) [PMID 14681386]; MRPL10 (CORUM) [PMID 14681386]; MRPL11 (CORUM) [PMID 14681386]; MRPL12 (CORUM) [PMID 14681386]; MRPL13 (CORUM) [PMID 14681386]; MRPL14 (CORUM) [PMID 14681386]; MRPL15 (CORUM) [PMID 14681386]; MRPL16 (CORUM) [PMID 14681386]; MRPL17 (CORUM) [PMID 14681386]; MRPL18 (CORUM) [PMID 14681386]; MRPL19 (CORUM) [PMID 14681386]; MRPL2 (CORUM) [PMID 14681386]; MRPL20 (CORUM) [PMID 14681386]; MRPL21 (CORUM) [PMID 14681386]; MRPL22 (CORUM) [PMID 14681386]; MRPL23 (CORUM) [PMID 14681386]; MRPL24 (CORUM) [PMID 14681386]; MRPL27 (CORUM) [PMID 14681386]; MRPL28 (CORUM) [PMID 14681386]; MRPL3 (CORUM) [PMID 14681386].
MRPS34 is in a complex with MRPL30 (CORUM) [PMID 14681386]; MRPL32 (CORUM) [PMID 14681386]; MRPL33 (CORUM) [PMID 14681386]; MRPL34 (CORUM) [PMID 14681386]; MRPL35 (CORUM) [PMID 14681386]; MRPL36 (CORUM) [PMID 14681386]; MRPL37 (CORUM) [PMID 14681386]; MRPL38 (CORUM) [PMID 14681386]; MRPL39 (CORUM) [PMID 14681386]; MRPL4 (CORUM) [PMID 14681386]; MRPL40 (CORUM) [PMID 14681386]; MRPL41 (CORUM) [PMID 14681386]; MRPL42 (CORUM) [PMID 14681386]; MRPL43 (CORUM) [PMID 14681386]; MRPL44 (CORUM) [PMID 14681386]; MRPL45 (CORUM) [PMID 14681386]; MRPL46 (CORUM) [PMID 14681386]; MRPL47 (CORUM) [PMID 14681386]; MRPL48 (CORUM) [PMID 14681386]; MRPL49 (CORUM) [PMID 14681386]; MRPL50 (CORUM) [PMID 14681386]; MRPL51 (CORUM) [PMID 14681386]; MRPL52 (CORUM) [PMID 14681386]; MRPL53 (CORUM) [PMID 14681386]; MRPL54 (CORUM) [PMID 14681386].
MRPS34 is in a complex with MRPL55 (CORUM) [PMID 14681386]; MRPL9 (CORUM) [PMID 14681386]; MRPS10 (IntAct/CORUM) [PMID 14681386, 14681455, 25838379, 26789594, 27023846]; MRPS11 (IntAct/CORUM) [PMID 14681386, 14681455, 25838379, 26789594, 27023846]; MRPS12 (IntAct/CORUM) [PMID 14681386, 14681455, 25838379, 26789594, 27023846]; MRPS14 (IntAct/CORUM) [PMID 14681386, 14681455, 25838379, 26789594, 27023846]; MRPS15 (IntAct/CORUM) [PMID 14681386, 14681455, 25838379, 26789594, 27023846]; MRPS16 (IntAct/CORUM) [PMID 14681386, 14681455, 25838379, 26789594, 27023846]; MRPS17 (IntAct/CORUM) [PMID 14681386, 14681455, 25838379, 26789594, 27023846]; MRPS18A (CORUM) [PMID 14681386]; MRPS18B (IntAct/CORUM) [PMID 14681386, 14681455, 25838379, 26789594, 27023846]; MRPS18C (IntAct/CORUM) [PMID 14681386, 14681455, 25838379, 26789594, 27023846]; MRPS2 (IntAct/CORUM) [PMID 14681386, 14681455, 25838379, 26789594, 27023846]; MRPS21 (IntAct/CORUM) [PMID 14681386, 14681455, 25838379, 26789594, 27023846]; MRPS22 (IntAct/CORUM) [PMID 14681386, 14681455, 25838379, 26789594, 27023846]; MRPS23 (IntAct/CORUM) [PMID 14681386, 14681455, 25838379, 26789594, 27023846]; MRPS24 (IntAct/CORUM) [PMID 14681386, 14681455, 25838379, 26789594, 27023846]; MRPS25 (IntAct/CORUM) [PMID 14681386, 14681455, 25838379, 26789594, 27023846]; MRPS26 (IntAct/CORUM) [PMID 14681386, 14681455, 25838379, 26789594, 27023846]; MRPS27 (IntAct/CORUM) [PMID 14681386, 14681455, 25838379, 26789594, 27023846]; MRPS28 (IntAct/CORUM) [PMID 14681386, 14681455, 25838379, 26789594, 27023846]; MRPS30 (CORUM) [PMID 14681386]; MRPS31 (IntAct/CORUM) [PMID 14681386, 14681455, 25838379, 26789594, 27023846]; MRPS33 (IntAct/CORUM) [PMID 14681386, 14681455, 25838379, 26789594, 27023846]; MRPS35 (IntAct/CORUM) [PMID 14681386, 14681455, 25838379, 26789594, 27023846].
MRPS34 is in a complex with MRPS5 (IntAct/CORUM) [PMID 14681386, 14681455, 25838379, 26789594, 27023846]; MRPS6 (IntAct/CORUM) [PMID 14681386, 14681455, 25838379, 26789594, 27023846]; MRPS7 (IntAct/CORUM) [PMID 14681386, 14681455, 25838379, 26789594, 27023846]; MRPS9 (IntAct/CORUM) [PMID 14681386, 14681455, 25838379, 26789594, 27023846]; PTCD3 (IntAct) [PMID 14681455, 25838379, 26789594, 27023846].